GO term: long-chain fatty acyl-CoA hydrolase activity
Species: Gallus gallus
Database: Gene Ontology annotations
Description: Catalysis of the reaction: a long-chain fatty acyl-CoA + H2O = a long-chain fatty acid + CoA + H+. A long-chain fatty acid has an aliphatic tail containing 13 to 22 carbons.
Identifier: GO:0052816
Parent terms: is a fatty acyl-CoA hydrolase activity
Aspect: molecular function
Evidence codes: IBA biological aspect of ancestor; IEA electronic annotation; ISS sequence or structural similarity

Genes annotated directly (4):
- DESI2 (desumoylating isopeptidase 2): enables, ISS
- THEM4 (thioesterase superfamily member 4): enables, IBA
- ACOT7 (acyl-CoA thioesterase 7): enables, IBA; IEA
- ACOT11 (acyl-CoA thioesterase 11): enables, IBA

Genes annotated directly: enables, IEA (4):
CLN5, MBLAC2, HADHA, ACOT8
